Gene set: GOBP_NEGATIVE_REGULATION_OF_PROTEIN_UBIQUITINATION
Species: Mus musculus
Database: MSigDB 2026.2.Mm, GO biological process
Description: negative regulation of protein ubiquitination
Exact source: GO:0031397

Members (76):
- Abl1 (Abl proto-oncogene 1, non-receptor tyrosine kinase)
- Adgrb1 (adhesion G protein-coupled receptor B1)
- Akt1 (Akt serine/threonine kinase 1)
- Arrb1 (arrestin, beta 1)
- Arrb2 (arrestin, beta 2)
- Atg5 (autophagy related 5)
- Bag2 (BCL2-associated athanogene 2)
- Bag5 (BCL2-associated athanogene 5)
- Bex1 (brain expressed X-linked 1)
- Bex2 (brain expressed X-linked 2)
- Bex3 (brain expressed X-linked 3)
- Bex4 (brain expressed X-linked 4)
- Caml (calcium modulating ligand)
- Cav1 (caveolin 1, caveolae protein)
- Cdk1 (cyclin dependent kinase 1)
- Cdk5 (cyclin dependent kinase 5)
- Cep63 (centrosomal protein 63)
- Cep78 (centrosomal protein 78)
- Chp1 (calcineurin-like EF hand protein 1)
- Cry1 (cryptochrome circadian regulator 1)
- Dnaja1 (DnaJ heat shock protein family (Hsp40) member A1)
- Dtx3l (deltex 3-like, E3 ubiquitin ligase)
- Dysf (dysferlin)
- Fbxo5 (F-box protein 5)
- Fyn (Fyn proto-oncogene, Src family tyrosine kinase)
- Gbp4 (guanylate binding protein 4)
- Gclc (glutamate-cysteine ligase, catalytic subunit)
- Gnl3l (guanine nucleotide binding protein nucleolar 3 like)
- Gps2 (G protein pathway suppressor 2)
- Gtpbp4 (GTP binding protein 4)
- Hdac8 (histone deacetylase 8)
- Hspa1a (heat shock protein family A (Hsp70) member 1A)
- Hspa1b (heat shock protein family A (Hsp70) member 1B)
- Isg15 (ISG15 ubiquitin-like modifier)
- Ivns1abp (influenza virus NS1A binding protein)
- Klhl40 (kelch-like 40)
- Mad2l1 (MAD2 mitotic arrest deficient-like 1)
- Mad2l2 (MAD2 mitotic arrest deficient-like 2)
- Marchf7 (membrane associated ring-CH-type finger 7)
- Minar1 (membrane integral NOTCH2 associated receptor 1)
- Mtor (mechanistic target of rapamycin kinase)
- N4bp1 (NEDD4 binding protein 1)
- Nxn (nucleoredoxin)
- Ogt (O-linked N-acetylglucosamine (GlcNAc) transferase (UDP-N-acetylglucosamine:polypeptide-N-acetylglucosaminyl transferase))
- Pabpn1l (poly(A)binding protein nuclear 1-like)
- Park7 (Parkinson disease (autosomal recessive, early onset) 7)
- Parp10 (poly (ADP-ribose) polymerase family, member 10)
- Peli3 (pellino 3)
- Per2 (period circadian clock 2)
- Pinx1 (PIN2/TERF1 interacting, telomerase inhibitor 1)
- Plaa (phospholipase A2, activating protein)
- Ppia (peptidylprolyl isomerase A)
- Prkce (protein kinase C, epsilon)
- Prkcg (protein kinase C, gamma)
- Prmt3 (protein arginine N-methyltransferase 3)
- Rasd2 (RASD family, member 2)
- Rps3 (ribosomal protein S3)
- Senp2 (SUMO/sentrin specific peptidase 2)
- Sh3rf2 (SH3 domain containing ring finger 2)
- Sirt7 (sirtuin 7)
- Spopl (speckle-type BTB/POZ protein-like)
- Spry2 (sprouty RTK signaling antagonist 2)
- Sqstm1 (sequestosome 1)
- Stk33 (serine/threonine kinase 33)
- Svbp (small vasohibin binding protein)
- Tnfaip3 (tumor necrosis factor, alpha-induced protein 3)
- Trim44 (tripartite motif-containing 44)
- Tspo (translocator protein)
- Ttc36 (tetratricopeptide repeat domain 36)
- U2af2 (U2 small nuclear ribonucleoprotein auxiliary factor (U2AF) 2)
- Ubxn1 (UBX domain protein 1)
- Ufl1 (UFM1 specific ligase 1)
- Usp4 (ubiquitin specific peptidase 4)
- Usp44 (ubiquitin specific peptidase 44)
- Vps28 (vacuolar protein sorting 28)
- Wnk1 (WNK lysine deficient protein kinase 1)
